Organism: Saccharomyces cerevisiae
Source: YeastEnrichr library GO Biological Process 2018
Set type: genes annotated to a Gene Ontology biological process

Genes (22):
- RPL16B (60S ribosomal protein uL13 RPL16B)
- PHB2 (prohibitin subunit PHB2)
- EAP1 (Eap1p)
- POP2 (CCR4-NOT core DEDD family RNase subunit POP2)
- MRPL23 (mitochondrial 54S ribosomal protein uL13m MRPL23)
- RPL16A (60S ribosomal protein uL13 RPL16A)
- CAF20 (Caf20p)
- CAF40 (CCR4-NOT core subunit CAF40)
- SBP1 (Sbp1p)
- ASC1 (40S ribosomal protein RACK1 ASC1)
- PHB1 (prohibitin subunit PHB1)
- NPL3 (mRNA-binding protein NPL3)
- NOT5 (CCR4-NOT core subunit NOT5)
- EBS1 (Ebs1p)
- PUF6 (Puf6p)
- SNF1 (AMP-activated serine/threonine-protein kinase catalytic subunit SNF1)
- DHH1 (DExD/H-box ATP-dependent RNA helicase DHH1)
- SSD1 (mRNA-binding translational repressor SSD1)
- VTS1 (Vts1p)
- PUF4 (Puf4p)
- NOT3 (CCR4-NOT core subunit NOT3)
- MPT5 (Mpt5p)

Set: negative regulation of cellular protein metabolic process (GO:0032269)
